Set: klf14
Organism: Homo sapiens
Source: Harmonizome dataset GeneRIF Biological Term Annotations
Set type: biological term
Association: gene-biological term associations from literature-supported statements describing functions of genes
Measurement: association by literature curation
Kruppel-like factor 14. This intronless gene encodes a member of the Kruppel-like family of transcription factors. The encoded protein functions as a transcriptional co-repressor, and is induced by transforming growth factor-beta (TGF-beta) to repress TGF-beta receptor II gene expression. This gene exhibits imprinted expression from the maternal allele in embryonic and extra-embryonic tissues. [provided by RefSeq, Jul 2013] (NCBI Entrez Gene Database, 136259)

Genes (2):
KCNQ1, KLF14
